Organism: Bos taurus
Source: Gene Ontology annotations
Aspect: molecular function
Evidence codes: IBA biological aspect of ancestor; IEA electronic annotation

Genes annotated directly (1):
- MC5R: enables, IEA; IBA

Genes annotated directly: enables, IEA (4):
MC4R MC2R MC3R MC1R

Further genes annotated to more specific terms (1):
OPRM1

GO term: melanocortin receptor activity
Combining with melanocortin to initiate a change in cell activity.
Identifier: GO:0004977
Parent terms: is a G protein-coupled peptide receptor activity
Child terms with annotated genes: corticotropin receptor activity (4); beta-endorphin receptor activity (1); melanocyte-stimulating hormone receptor activity (4)
